# pyridoxal 5'-phosphate salvage

Organism: Caenorhabditis elegans
Source: Gene Ontology annotations
Aspect: biological process
Evidence codes: IBA biological aspect of ancestor; IEA electronic annotation

Any process that generates pyridoxal 5'-phosphate, the active form of vitamin B6, from derivatives of it without de novo synthesis.

Genes annotated directly (1):
- pdxk-1 (Putative pyridoxal kinase;pyridoxal kinase): involved in, IEA; IBA

Identifier: GO:0009443
Synonyms: pyridoxal 5' phosphate salvage
Parent terms: is a pyridoxal 5'-phosphate biosynthetic process; is a metabolic compound salvage
